# embryonic meristem initiation

Organism: Arabidopsis thaliana
Source: Gene Ontology annotations
Aspect: biological process
Evidence codes: IBA biological aspect of ancestor; IGI genetic interaction

Initiation of a region of tissue in a plant embryo that is composed of one or more undifferentiated cells capable of undergoing mitosis and differentiation.

Genes annotated directly (2):
- TTA1 (class I heat shock protein, putative (DUF1423)): acts upstream of or within, IGI with TTA2 PMID:22378640 | involved in, IBA
- TTA2 (fibronectin type III domain protein (DUF1423)): acts upstream of or within, IGI with TTA1 PMID:22378640 | involved in, IBA

Further genes annotated to more specific terms (17):
- ACC1 (acetyl-CoA carboxylase 1)
- AGO10 (Stabilizer of iron transporter SufD / Polynucleotidyl transferase)
- CUC1 (NAC (No Apical Meristem) domain transcriptional regulator superfamily protein)
- CUC2 (NAC (No Apical Meristem) domain transcriptional regulator superfamily protein)
- DCP2 (decapping 2)
- HB-8 (homeobox-leucine zipper protein ATHB-8)
- HBT (CDC27 family protein)
- OBE1 (potyvirus VPg interacting protein (DUF1423))
- OBE2 (potyvirus VPg interacting protein (DUF1423))
- PHB (Homeobox-leucine zipper family protein / lipid-binding START domain-containing protein)
- PHV (Homeobox-leucine zipper family protein / lipid-binding START domain-containing protein)
- RFC3
- SUB (Leucine-rich repeat protein kinase family protein)
- TPL (Transducin family protein / WD-40 repeat family protein)
- TPR1
- VCS (Transducin/WD40 repeat-like superfamily protein)
- WOX14 (WUSCHEL related homeobox 14)

Identifier: GO:0090421
Parent terms: is a meristem initiation
Child terms with annotated genes: root meristem specification (6); primary shoot apical meristem specification (12)
